# protein deglycosylation

Organism: Homo sapiens
Source: Harmonizome dataset GO Biological Process Annotations 2023
Set type: biological process
Association: gene-biological process associations from curated gene annotations
Measurement: association by literature curation

The removal of sugar residues from a glycosylated protein. (Gene Ontology, GO_0006517)

Genes (8):
PARK7, MAN2A2, OGA, ENGASE, MAN2B1, AGA, MAN2A1, NGLY1

Link: http://amigo.geneontology.org/amigo/term/GO_0006517
